Organism: Bos taurus
Source: Gene Ontology annotations
Aspect: biological process
Evidence codes: IEA electronic annotation

Genes annotated directly: involved in, IEA (6):
- TG (thyroglobulin)
- JAG1 (jagged canonical Notch ligand 1)
- TUBB1 (tubulin beta 1 class VI)
- EDN1 (endothelin 1)
- EDNRA (endothelin receptor type A)
- FOXE1 (forkhead box E1)

GO term: thyroid gland development
The process whose specific outcome is the progression of the thyroid gland over time, from its formation to the mature structure. The thyroid gland is an endoderm-derived gland that produces thyroid hormone.
Identifier: GO:0030878
Parent terms: is a gland development; part of endocrine system development
